Organism: Bos taurus
Source: Gene Ontology annotations
Aspect: biological process
Evidence codes: IEA electronic annotation; ISS sequence or structural similarity

Genes annotated directly (3):
- KDM8 (lysine demethylase 8): involved in, IEA; ISS
- DAZAP2 (DAZ associated protein 2): involved in, ISS; IEA
- DERL1 (derlin 1): involved in, ISS; IEA

Genes annotated directly: involved in, IEA (19):
- CDC73 (cell division cycle 73)
- CUL3 (cullin 3)
- D2HGDH (D-2-hydroxyglutarate dehydrogenase)
- FBXL3 (F-box and leucine rich repeat protein 3)
- GGA3 (golgi associated, gamma adaptin ear containing, ARF binding protein 3)
- GSN (gelsolin)
- HDAC6 (histone deacetylase 6)
- HTT (huntingtin)
- MDM2 (MDM2 proto-oncogene)
- MUL1 (mitochondrial E3 ubiquitin protein ligase 1)
- MYLIP (myosin regulatory light chain interacting protein)
- RNF139 (ring finger protein 139)
- SENP2 (SUMO specific peptidase 2)
- SIRT1 (sirtuin 1)
- SIRT6 (sirtuin 6)
- SNCA (synuclein alpha)
- SOX17 (SRY-box transcription factor 17)
- SRC (SRC proto-oncogene, non-receptor tyrosine kinase)
- UTP25 (UTP25 small subunit processome component)

Genes annotated directly: involved in, ISS (5):
- TRIM21 (tripartite motif containing 21)
- NR1D1 (nuclear receptor subfamily 1 group D member 1)
- PIN1 (peptidylprolyl cis/trans isomerase, NIMA-interacting 1)
- XBP1 (X-box binding protein 1)
- CTSH (cathepsin H)

GO term: protein destabilization
Any process that decreases the stability of a protein, making it more vulnerable to degradative processes or aggregation.
Identifier: GO:0031648
Synonyms: negative regulation of protein stability; protein destabilisation
Parent terms: is a regulation of protein stability
